Esophageal spasm
Homo sapiens, DisGeNET, all sources

UMLS: C0014863
Class: Disease or Syndrome

Score below 0.1, mostly text-mined (6):
IL2, IL10, NOS1, NOS2, TTR, RNPC3
